Organism: Homo sapiens
Source: ChEA3, GTEx co-expression library
Content: the 300 genes whose expression follows the factor's most closely across GTEx samples

Co-expressed genes (300):
FOXC2, LTBP1, MSC-AS1, HTR1B, TBX18, LINC02398, FN1, NTF3, FOXC1, HAUS7, FBLIM1, EXT1, CHSY3, C12orf75, CDH13, MFGE8, TBXA2R, INHBA, PRKG1, TWSG1, SUSD5, LINC00670, SLC25A34-AS1, MYO1D, CALHM5,
CPED1, ITGBL1, LOXL1-AS1, COL8A1, PLS3, FAM180A, ANTXR1, LINC02544, ITGA10, NBEAL1, HCCAT5, PRRX2, FMOD, LINC01600, SH3RF3, COL14A1, SCARF2, IGFBP7, SSR4P1, WTIP, TMEM47, EFEMP1, CLIC4, KCNA5, CAVIN3,
KCTD10, CRIM1, LINC01449, ROR1, FRZB, BGN, CASC18, ZFHX3, SPRED3, UGGT2, AEBP1, VASN, NOX4, LDLRAD2, MTHFD1L, TRABD2B, TASP1, SNX18, FOXS1, SULF1, PXDC1, HDX, ITGA8, ARSJ, ACAN,
MRAP2, SMIM10, LOXL1, FLNA, TAGLN, LINC01611, LINC01615, LINC01450, PDGFC, HAPLN3, SUGCT, C1QTNF2, COL8A2, MCAM, ACTA2, ITGB1, LTBP2, ITGB5, PIGK, IGFBPL1, ITGA11, GPC6, GLIPR1, RGS5, RASL12,
TNFRSF11B, LINC01265, COL18A1, VCAN, ARHGEF39, MYH9, STK38L, PRDM16, SMAD7, KCNK15, PRDM6, FOXC2-AS1, PKD2, GPR176, ESD, CFAP97, ASPN, CNTN4, AXL, FBLN5, PDGFA, CCDC3, SYDE1, CSPG4, SNX7,
HEY2, NXPH3, C1orf54, CD151, YY2, RSU1, LINC00310, PPP1R14A, MPG, THBS2, NAV2, LINC00607, NTRK3, PCDHB7, GLT8D2, ROCK1, FGF13-AS1, LNCSRLR, PTGIR, CRLF1, ATP10A, PRR16, MTHFD2, YAP1, JAK2,
CSRP2, ADRA2C, EOGT, MAP3K7CL, OGN, FKBP7, FGF14, KCTD9, DACT3, ECM2, WWP2, KIRREL1, EPS8, FAT4, C11orf96, FOXD2-AS1, LDOC1, SOST, PITPNB, TPH1, PCDHB6, CCDC107, OMD, MBNL1, ITGB3,
CRISPLD1, CACTIN-AS1, ATL3, CHML, GABRR1, LINC01592, SEC23A, ACTN4, FHL5, CYB5R3, PRSS23, ESYT2, ENOX2, TM2D1, TMEM92-AS1, POGLUT3, PCDHGA4, MAP7D3, TAF5L, ADIRF, CPXM2, CALU, RPS6KA6, SLC9D1, IER5L,
RTL8B, SEC24D, GAS6-DT, TPM4, GLIS2, PRKD1, ADRA1B, FKBP10, PCDHB11, EVA1B, GPX8, MAN2B2, PCDHGA2, MYH10, AMIGO2, MARVELD1, LATS2, LMCD1, SBDSP1, HRCT1, GUSBP5, TSTD3P, FZD2, ENAH, DSTN,
GAS6, MSRB3, DSEL, TIPE3, ZNF362, MGP, NT5E, GDF7, RNF180, GGTA1P, PCDHGB4, FTX, MED27, USP35, TMSB15B, COL21A1, RCN3, CDC73, SACS-AS1, ITGA5, ANGPT1, MMGT1, AEBP2, PMEPA1, RRAS,
RAB3GAP1, PCDHGB3, PCDHB8, SOD3, TPM2, NGF, TLN1, CA5B, COPZ2, PTPRG, VIM, PCDHB9, UBA2, ADAMTS6, RECQL, PTGIS, ACTB, NAALADL2, FILIP1L, ALDH1B1, CMKLR1, P4HA3, MFAP2, MYO1E, RAB34,
GLG1, DNAJC13, FIBIN, TIMP2, OPN1SW, COL4A2-AS1, CRIP1, STIMATE, POLR2M, EXT2, ACVR1, BPNT2, RASAL2-AS1, PCSK7, CHST3, ITGAV, NOTCH3, RCAN2, DIAPH2, POGLUT2, HOTAIR, IRAG1, SPEG, RBMS3, EFEMP2

Transcription factor: FOXL1 (forkhead box L1)
